# cell migration in diencephalon

Organism: Danio rerio
Source: FishEnrichr library Phenotype GeneRIF
Set type: genes linked to the term through PubMed papers that mention both

Genes (13):
- 192346
- ebf3a (EBF transcription factor 3a)
- fabp7a (fatty acid binding protein 7, brain, a)
- fgf8a (fibroblast growth factor 8a)
- id3 (inhibitor of DNA binding 3)
- irx1a (iroquois homeobox 1a)
- klf7a (KLF transcription factor 7a)
- lrrk2 (leucine-rich repeat kinase 2)
- mab21l1 (mab-21-like 1)
- neurog1 (neurogenin 1)
- pitx2 (paired-like homeodomain 2)
- stmn4 (stathmin-like 4)
- tbx2b (T-box transcription factor 2b)
